Organism: Xenopus tropicalis
Source: Alliance of Genome Resources disease annotations
Evidence codes: IEA electronic annotation

Associated genes (6):
- pdgfb (platelet derived growth factor subunit B): implicated via orthology, IEA based on PDGFB (Hsa)
- mn1: implicated via orthology, IEA based on MN1 (Hsa)
- pten (phosphatase and tensin homolog): implicated via orthology, IEA based on PTEN (Hsa)
- sufu (SUFU negative regulator of hedgehog signaling): implicated via orthology, IEA based on SUFU (Hsa)
- nf2 (NF2, moesin-ezrin-radixin like (MERLIN) tumor suppressor): implicated via orthology, IEA based on NF2 (Hsa), Nf2 (Mmu)
- smarce1 (SWI/SNF related BAF chromatin remodeling complex subunit E1): implicated via orthology, IEA based on SMARCE1 (Hsa)

Disease: familial meningioma
Identifier: DOID:4586
Parent terms: is a meningioma; is a Hereditary Neoplastic Syndromes
